Organism: Arabidopsis thaliana
Source: Gene Ontology annotations
Aspect: cellular component
Evidence codes: IBA biological aspect of ancestor; IEA electronic annotation; IPI physical interaction

Genes annotated directly (6):
- MMZ3 (MMS ZWEI homologue 3): part of, IPI with UBC36, UBC35 PMID:18178771; IBA; IEA
- MMZ2 (MMS ZWEI homologue 2): part of, IPI with UBC36, UBC35 PMID:18178771; IBA; IEA
- UBC36 (ubiquitin-conjugating enzyme 36): part of, IPI with MMZ1, MMZ2, MMZ3, UEV1D-4 PMID:18178771; IEA
- UBC35 (ubiquitin-conjugating enzyme 35): part of, IPI with MMZ1, MMZ2, MMZ3, UEV1D-4 PMID:18178771; IEA
- MMZ1 (MMS ZWEI homologue 1): part of, IPI with UBC36, UBC35 PMID:18178771; IBA; IEA
- UEV1D-4 (ubiquitin E2 ): part of, IPI with UBC36, UBC35 PMID:18178771; IBA; IEA

GO term: UBC13-MMS2 complex
A heterodimeric ubiquitin conjugating enzyme complex that catalyzes assembly of K63-linked polyubiquitin chains. In Saccharomyces cerevisiae, the complex comprises Ubc13p and Mms2p; in human it comprises UBE2N and UBE2V1/UBE2V2; and in plants UBC35/UBC36 and UEV1A/UEV1B/UEV1C/UEV1D-4.
Identifier: GO:0031372
Synonyms: BEN-UEV1A complex
Parent terms: is a ubiquitin conjugating enzyme complex
